Organism: Mus musculus
Source: Alliance of Genome Resources curated wild-type expression
Aspect: anatomical structure

Genes expressed here (3):
- Wnt7a (WNT family member 7A): (TS19, RNA in situ) PMID:9362463
- Pdgfa (platelet derived growth factor, alpha): (TS19, RNA in situ) PMID:1451656
- Fgfr2 (fibroblast growth factor receptor 2): (TS19, RNA in situ) PMID:1667382

Structure: future arm ectoderm
Identifier: EMAPA:17243
Parent terms: part of forelimb bud ectoderm; part of future arm
